# epididymis development

Organism: Gallus gallus
Source: Gene Ontology annotations
Aspect: biological process
Evidence codes: IEA electronic annotation

The process whose specific outcome is the progression of an epididymis over time, from its formation to the mature structure.

Genes annotated directly (1):
- PTPN6 (protein tyrosine phosphatase non-receptor type 6): involved in, IEA

Identifier: GO:1905867
Synonyms: epididymus development
Parent terms: is a tube development; is a animal gross anatomical part developmental process
